Organism: Homo sapiens
Source: ChEA3 tissue library, skin
Content: genes co-expressed with the factor in samples of this tissue

Co-expressed genes (300):
MDN1, ACVR2B, CHD7, CECR2, STRBP, JARID2, SALL4, TRIM71, AC124312.1, STOX2, ZNF121, ZNF525, POU2F1, TET1, WNK3, LIN28A, RP5-1155K23.4, N4BP2, JADE1, NR6A1, ZNF678, LIG3, DPPA4, USP9X, FZD3,
DNMT3B, KDM6A, ANKRD18CP, FNBP1L, KDM5B, MED12L, SEMA6A, ADGRV1, PHLPP1, LIN28B, JMJD1C, IGF2BP1, BEND4, L1TD1, MTRNR2L11, BNIP3P9, ADCY2, H1-3, IL17RD, ADD2, FZD5, CXADR, CGNL1, MTRNR2L1, ATF7IP,
USP44, CTD-2561J22.2, TRIM24, ABHD12B, SALL2, GRID2, KIF5C, SINHCAF, HLA-DPB2, ZNF92, MTRNR2L8, SEPHS1, ZNF589, CRIP3, JAKMIP2, ICE1, KLKB1, ZNF107, TUNAR, MATR3, H2BC9, NANOG, TUBB2B, PHF3, FAM169A,
CRIPTO, UBR5, PREX2, CPSF6, ZMYM2, DCP2, PIK3C2A, RP11-255A11.4, SMARCC1, TMEM178B, CNTNAP2, PDE9A, BNIP3P22, CHD8, ZNF483, ZNF532, RP11-524C21.1, UNC5D, ZNF730, PPP1R9A, RFX7, RP11-277E18.2, MSH2, CAMKV, PSIP1,
CALB1, FAM184A, KCNG3, PPP2R2B, CRYGEP, CHD6, SP4, FREM2, RCOR2, RP11-520B13.8, VASH2, RIMS4, ZNF423, PHF21B, ZNF732, TRIM33, RBM12B, LRAT, TEX15, PCDHA11, UNC13A, BPTF, CBX2, H4C6, NDUFB8P1,
EPB41, ANAPC1, DIAPH2, LRP6, DIDO1, STK26, H4C5, RIMS3, H2BC14, RASL11B, AIF1L, IGSF21, ZFP42, ZNF43, H3C11, AGTPBP1, HOMER1, NAP1L3, H2BC10, PCDHAC1, LRRC3B, PDE7A, MTRNR2L12, ZNF93, CRMP1,
NLN, TAFA4, H1-5, RP11-168P6.2, PDZD4, ADAMTS20, AMER1, SYT1, RAB11FIP4, CNOT1, NSD1, RAB3C, GABRB3, PROKR1, ZNF551, KIF1A, KDM3B, FAT3, ARID3B, SMARCA5, NFE2L3, H2AC8, UBN2, CACNA1I, H2BC7,
RBM12, H2BC6, ANO5, AC027612.4, MTND2P14, NMRK2, PRM1, ZNF649, VWDE, FHIP1A, PAIP2B, VRTN, AASS, ZNF695, PIM2, SCN4A, OGDHL, SNRPN, MYSM1, PHC1, H1-6, RP11-397K18.1, CALCR, ZNF398, PUM1,
KIF1B, KCNH8, ENTREP1, LRBA, TMEM132B, KDM1A, APELA, MSH6, PANK3, ZNF850, WSCD1, HMGCR, IQGAP2, ANK3, VSNL1, MTRNR2L6, NUCKS1, PLEKHH1, ZNF714, CELF1, ACACA, TAF4B, H1-4, TCF20, N4BP3,
H3C12, PLEKHG4B, G3BP1, TTLL4, PRDM14, RIF1, RAB17, RCC2, PRR14L, DGKK, NKAIN1, H2BC5, PIKFYVE, CYYR1, TERF1, NANOGP8, GTF2I, ZIC5, PROM1, GCNT2, COBL, PHC1P1, ZMYND8, NANOGP2, AGO1,
EP300, MRPS30, KLHL23, ARHGAP19, RP11-313J2.1, QSER1, EIF4EBP2, KIRREL2, KLHDC7A, CHRNB2, LL0XNC01-16G2.1, SPECC1, SYT6, GABRQ, AFDN, LRP8, RP11-554D14.2, ALPK3, QTRT1P1, ZIC3, ANOS1, BRWD3, H2AC13, CACHD1, POLR3G,
ARFGEF1, FUBP1, PFAS, CCNJ, HSD17B4, CD24, RP11-427P5.2, POLA1, H2BC17, H2BC8, MGA, BCL9, USP28, GLDC, ABCB10P1, TOP2B, ANKRD17, FOXN3, ZDHHC19, JPH3, TMEM196, ZNF609, CALN1, GRPR, FAR2P2

Transcription factor: ZNF462 (zinc finger protein 462)
